Organism: Mus musculus
Source: miEAA, miRWalk GO mature

microRNAs (31):
mmu-let-7b-5p, mmu-miR-149-5p, mmu-miR-150-5p, mmu-miR-15a-5p, mmu-miR-17-5p, mmu-miR-181a-5p, mmu-miR-18a-5p, mmu-miR-19b-3p, mmu-miR-200a-3p, mmu-miR-205-5p, mmu-miR-206-3p, mmu-miR-20a-5p, mmu-miR-214-3p, mmu-miR-216a-5p, mmu-miR-217-5p, mmu-miR-219a-5p, mmu-miR-21a-5p, mmu-miR-223-3p, mmu-miR-24-3p, mmu-miR-301b-3p, mmu-miR-30e-5p, mmu-miR-31-5p, mmu-miR-324-3p, mmu-miR-340-5p, mmu-miR-34b-5p,
mmu-miR-362-5p, mmu-miR-375-3p, mmu-miR-425-5p, mmu-miR-486a-5p, mmu-miR-7b-5p, mmu-miR-9-5p

microRNA set: GO0048008 platelet derived growth factor receptor signaling pathway
